# GPC5-IT1

Organism: Homo sapiens
Source: Enrichr library lncHUB lncRNA Co-Expression
Set type: genes whose expression correlates most with the named gene across public RNA-seq samples
Resource: https://amp.pharm.mssm.edu/lnchub/

Genes (100):
ADAM28 ANKRD20A1 ANKRD20A2P ANKRD20A3P ANKRD20A4P ANXA10 APOBEC1 ARL14 ASPHD2 ATP6V0A2 BAZ2B BCL2L15 BPTF C1orf141 CACNB4 CALCOCO2 CAPN5 CAPN8 CCDC175 CDH9 CDHR2 CERKL CLDN18 CTSE CYSTM1
DBX2 DGKE DHRS9 FA2H FCER1A FER1L6 FOXA3 FOXN2 FSIP2 GALNTL5 GCNT3 GCNT7 GNAQ GPC5 GPR32 HELZ HSD17B12 HSF5 HTR1F HYCC2 ITGA4 KALRN KLF12 LCOR LDHAL6B
LPCAT4 LRCH2 LRRC66 MADCAM1 MAPK4 MBD5 MDGA2 MEF2C MID2 MSI2 MYO6 NCR1 NRIP1 OR13H1 OR2C3 OSBPL7 PAEP PAQR8 PLA2G10 PLCL2 POU1F1 PRDM9 RC3H1 RGS6 RORB
SCAI SLC12A6 SLC35F5 SLC6A11 SUGT1 SULT1C2 SUMO4 SYNE1 TDRD3 TMEM272 TNRC6B TSPAN8 VILL VSIG1 XRCC4 ZC3H11D ZNF124 ZNF154 ZNF207 ZNF439 ZNF493 ZNF518A ZNF69 ZNF708 ZNF83
